microRNA set: Slc5a6
Species: Mus musculus
Database: miEAA, miRTarBase mature

microRNAs (1):
- mmu-miR-223-3p
